extracellular structure organization
Caenorhabditis elegans, Gene Ontology annotations

A process that is carried out at the cellular level which results in the assembly, arrangement of constituent parts, or disassembly of structures in the space external to the outermost structure of a cell. For cells without external protective or external encapsulating structures this refers to space outside of the plasma membrane, and also covers the host cell environment outside an intracellular parasite.

Identifier: GO:0043062
Synonyms: extracellular structure organisation; extracellular structure organization and biogenesis
Parent terms: is a cellular component organization
Child terms with annotated genes: extracellular matrix organization (37); intercellular bridge organization (2)
Aspect: biological process
Evidence codes: IMP mutant phenotype

Genes annotated directly (1):
- mec-1 (BPTI/Kunitz inhibitor domain-containing protein;CRE-MEC-1 protein;Papilin): involved in, IMP PMID:7227647

Further genes annotated to more specific terms (39):
- zmp-3 (Matrix metalloproteinase-C)
- F47B7.2 (Sulfhydryl oxidase)
- zmp-5 (Peptidase metallopeptidase domain-containing protein)
- zmp-2 (Matrix metalloproteinase-B)
- lam-1 (Laminin subunit beta-1)
- ten-1 (EGF-like domain-containing protein;Teneurin-1;Tox-GHH domain-containing protein)
- epi-1 (Laminin-like protein epi-1)
- madd-4 (Protein madd-4)
- osgn-1 (FAD/NAD(P)-binding domain-containing protein;Oxidative stress induced growth inhibitor homolog osgn-1;Pyr_redox_2 domain-containing protein)
- adt-1 (A disintegrin and metalloproteinase with thrombospondin motifs adt-1;Peptidase M12B domain-containing protein)
- col-135 (COLlagen)
- cyk-7 (Cytokinesis defective protein 7)
- T10H10.2 (Sulfhydryl oxidase)
- col-115 (Col_cuticle_N domain-containing protein)
- Y50D7A.13 (30S ribosomal protein S15;Peptidase metallopeptidase domain-containing protein)
- cdh-3 (Cadherin-3)
- adt-3 (Peptidase M12B domain-containing protein)
- let-268 (Procollagen-lysine,2-oxoglutarate 5-dioxygenase)
- K03B8.6 (uncharacterized protein)
- F26E4.7 (FAS1 domain-containing protein)
- C16E9.1 (VWFA domain-containing protein)
- dig-1 (Mesocentin)
- hlh-2 (Helix-loop-helix protein hlh-2)
- zmp-1 (Matrix metalloproteinase-A)
- fbl-1 (Fibulin-1)
- zmp-6 (Peptidase metallopeptidase domain-containing protein)
- adt-2 (A disintegrin and metalloproteinase with thrombospondin motifs adt-2;Peptidase M12B domain-containing protein)
- pxn-2 (Peroxidasin homolog pxn-2)
- col-99 (Cuticle collagen 99;Putative cuticle collagen 99)
- F35G2.1 (Sulfhydryl oxidase)
- zmp-4 (Hemopexin;Peptidase metallopeptidase domain-containing protein)
- let-2 (Collagen alpha-2(IV) chain)
- gon-1 (A disintegrin and metalloproteinase with thrombospondin motifs gon-1;Peptidase M12B domain-containing protein)
- C18H7.1 (VWFA domain-containing protein)
- emb-9 (Collagen alpha-1(IV) chain)
- mig-6 (Papilin)
- cyn-9 (Peptidyl-prolyl cis-trans isomerase 9)
- Y73F8A.26 (Leprecan-like alpha-helical domain-containing protein)
- cle-1 (Collagen alpha-1(XVIII) chain;Endostatin domain-containing protein;Fibronectin type-III domain-containing protein)
